DIHYDRODAPHNODORIN B
Homo sapiens, DGIdb

Targets (4):
- ALPG (alkaline phosphatase, germ cell): DTC
- ALPI (alkaline phosphatase, intestinal): DTC
- ALPL (alkaline phosphatase, biomineralization associated): DTC
- P4HB (prolyl 4-hydroxylase subunit beta): DTC
